Organism: Mus musculus
Source: TFLink, small-scale evidence

Targets (3):
- Nanog (Nanog homeobox): chromatin immunoprecipitation assay, inferred by curator [GTRD, TRRUST]; PMID 18662995, 29087512, 27924024
- Nr0b1 (nuclear receptor subfamily 0, group B, member 1): chromatin immunoprecipitation assay, inferred by curator [GTRD, TRRUST]; PMID 29087512, 27924024, 23508100
- Usp17le (ubiquitin specific peptidase 17-like E): inferred by curator [TRRUST]; PMID 24207026, 29087512

Transcription factor: Esrrb (estrogen related receptor, beta)
